Organism: Homo sapiens
Source: Harmonizome dataset GO Biological Process Annotations 2025
Set type: biological process
Association: gene-biological process associations from curated gene annotations
Measurement: association by literature curation

Genes (12):
- ITCH (itchy E3 ubiquitin protein ligase)
- LOC122513141
- PRKN (parkin RBR E3 ubiquitin protein ligase)
- RNF126 (ring finger protein 126)
- RNF167 (ring finger protein 167)
- RNF186 (ring finger protein 186)
- TRAF7 (TNF receptor associated factor 7)
- UBE2D4 (ubiquitin conjugating enzyme E2 D4)
- UBE2S (ubiquitin conjugating enzyme E2 S)
- UBE2T (ubiquitin conjugating enzyme E2 T)
- UBE3C (ubiquitin protein ligase E3C)
- UBR5 (ubiquitin protein ligase E3 component n-recognin 5)

Gene list: protein K29-linked ubiquitination
A protein ubiquitination process in which a polymer of ubiquitin, formed by linkages between lysine residues at position 29 of the ubiquitin monomers, is added to a protein. K29-linked ubiquitination targets the substrate protein for degradation. (Gene Ontology, GO_0035519)
Link: http://amigo.geneontology.org/amigo/term/GO:0035519
